Organism: Homo sapiens
Source: Harmonizome dataset GO Biological Process Annotations 2025
Set type: biological process
Association: gene-biological process associations from curated gene annotations
Measurement: association by literature curation

Genes (69):
FASLG TRADD ITGAV SMAD3 GABARAP BCL2 BOK DEDD TNF FGFR3 BID BAG3 IFI27 DELE1 DDX47 MLLT11 BLOC1S2 CD70 G0S2 GSK3B BCL2A1 DEDD2 DDX3X CASP2 CRADD
TGFB2 NGF TNFRSF1B MCL1 BAK1 IL12A SMAD4 CD27 TNFSF12 DIABLO IFNG PDPK1 BCL2L10 IL6R RNF41 TNFRSF1A CASP8AP2 TNFRSF10B TNFRSF10A BAX RIPK1 MOAP1 TLR3 INHBA ACVR1B
BCL2L1 BAD CIB1 NGFR GSK3A BCL2L2 SIVA1 P2RX7 SORT1 DAXX CASP8 HIPK1 TGFB1 FASN FADD DAB2IP CFLAR JAK2 ERBB3

Gene set: extrinsic apoptotic signaling pathway
A series of molecular signals in which a signal is conveyed from the cell surface to trigger the apoptotic death of a cell. The pathway starts with either a ligand binding to a cell surface receptor, or a ligand being withdrawn from a cell surface receptor (e.g. in the case of signaling by dependence receptors), and ends when the execution phase of apoptosis is triggered. (Gene Ontology, GO_0097191)
Link: http://amigo.geneontology.org/amigo/term/GO:0097191
